3-METHOXYCATECHOL
Homo sapiens, DGIdb

Targets (10):
- POLK (DNA polymerase kappa): DTC
- KDM4E (lysine demethylase 4E): DTC
- MAPT (microtubule associated protein tau): DTC
- ALOX15 (arachidonate 15-lipoxygenase): DTC
- HPGD (15-hydroxyprostaglandin dehydrogenase): DTC
- VDR (vitamin D receptor): DTC
- HSD17B10 (hydroxysteroid 17-beta dehydrogenase 10): DTC
- ALDH1A1 (aldehyde dehydrogenase 1 family member A1): DTC
- TP53 (tumor protein p53): DTC
- APEX1 (apurinic/apyrimidinic endodeoxyribonuclease 1): DTC
